# nell1

Organism: Homo sapiens
Source: Harmonizome dataset GeneRIF Biological Term Annotations
Set type: biological term
Association: gene-biological term associations from literature-supported statements describing functions of genes
Measurement: association by literature curation

NEL-like 1 (chicken). This gene encodes a cytoplasmic protein that contains epidermal growth factor (EGF)-like repeats. The encoded heterotrimeric protein may be involved in cell growth regulation and differentiation. A similar protein in rodents is involved in craniosynostosis. Alternative splicing results in multiple transcript variants. [provided by RefSeq, Dec 2013] (NCBI Entrez Gene Database, 4745)

Genes (9):
SP7, NCF4, ATRAID, RUNX2, ADRB1, CIBAR2, ELMO1, SHH, NELL1
